regulation of apoptotic DNA fragmentation
Canis lupus familiaris, Gene Ontology annotations

Any process that modulates the frequency, rate or extent of apoptotic DNA fragmentation.

Identifier: GO:1902510
Synonyms: regulation of DNA catabolic process during apoptosis; regulation of DNA catabolism during apoptosis; regulation of DNA fragmentation involved in apoptotic nuclear change; regulation of endonucleolytic DNA catabolic process involved in apoptosis
Parent terms: is a regulation of DNA catabolic process
Regulates: regulates apoptotic DNA fragmentation
Child terms with annotated genes: negative regulation of apoptotic DNA fragmentation (1); positive regulation of apoptotic DNA fragmentation (1)
Aspect: biological process
Evidence codes: IEA electronic annotation

Genes annotated directly (1):
- CIDEA (cell death inducing DFFA like effector a): involved in, IEA

Further genes annotated to more specific terms (2):
DFFA, IL6
